Organism: Rattus norvegicus
Source: miEAA, miRWalk GO mature

microRNAs (1):
rno-miR-23a-3p

microRNA set: GO0044306 neuron projection terminus
